pyridoxine deficiency anemia
Homo sapiens, Alliance of Genome Resources disease annotations

A nutritional deficiency disease that is characterized by normocytic anemia associated with deficiency of pyridoxine (vitamin B6), and has material basis in decreased intake, malabsorption, increased clearance or breakdown, and certain medications (eg isoniazid).

Identifier: DOID:8455
Synonyms: pyridoxine deficiency; vitamin B6 deficiencies; vitamin B6 deficiency; vitamin B6 deficiency syndrome
Parent terms: is a anemia; is a Vitamin B Deficiency
Evidence codes: IEA electronic annotation

Associated genes (1):
- AHCY (adenosylhomocysteinase): implicated via orthology, IEA based on Ahcy (Rno)
